Organism: Mus musculus
Source: Alliance of Genome Resources disease annotations
Evidence codes: IEA electronic annotation

Associated genes (1):
- Usp9x (ubiquitin specific peptidase 9, X chromosome): implicated via orthology, IEA based on USP9X (Hsa)

Disease: non-syndromic X-linked intellectual disability 99
A non-syndromic X-linked intellectual disability characterized by developmental delay, hypotonia, and variable behavioral abnormalities that has material basis in hemizygous mutation in the USP9X gene on chromosome Xp11.4.
Identifier: DOID:0112026
Synonyms: MRX99; XLID99; X-linked intellectual developmental disorder 99; X-linked intellectual disability 99; X-linked mental retardation 99
Parent terms: is a non-syndromic X-linked intellectual disability; is a X-linked recessive disease
